Relations of Homo sapiens ZBTB47 in curated interaction databases, through Pathway Commons

ZBTB47 interacts with ABT1 (BioGRID) [PMID 33961781]; BEND7 (BioGRID) [PMID 33961781]; BMS1 (BioGRID) [PMID 33961781]; BRCA1 (BioGRID) [PMID 26831064]; BRIX1 (BioGRID) [PMID 33961781]; C7orf50 (BioGRID) [PMID 33961781]; CBFA2T3 (IntAct/BioGRID) [PMID 20116376, 32296183]; CCDC106 (BioGRID) [PMID 33961781]; CCDC136 (BioGRID) [PMID 32296183]; CCDC137 (BioGRID) [PMID 33961781]; CEBPZ (BioGRID) [PMID 33961781]; CENPC (BioGRID) [PMID 33961781]; CENPI (BioGRID) [PMID 33961781]; CENPN (BioGRID) [PMID 33961781]; CENPQ (BioGRID) [PMID 33961781]; CENPT (BioGRID) [PMID 33961781]; CENPU (BioGRID) [PMID 33961781]; CEP70 (IntAct/BioGRID) [PMID 32296183]; CUL4B (BioGRID) [PMID 30945288]; DAP3 (BioGRID) [PMID 33961781]; DDX10 (BioGRID) [PMID 33961781]; DDX24 (BioGRID) [PMID 33961781]; DDX27 (BioGRID) [PMID 33961781]; DDX31 (BioGRID) [PMID 33961781]; DDX56 (BioGRID) [PMID 33961781].
ZBTB47 interacts with DENND10 (BioGRID) [PMID 33961781]; DHX30 (BioGRID) [PMID 33961781]; DKC1 (BioGRID) [PMID 33961781]; DSCAM (IntAct) [PMID 35914814]; DVL3 (IntAct/BioGRID) [PMID 32296183]; EBNA1BP2 (BioGRID) [PMID 33961781]; FTSJ3 (BioGRID) [PMID 33961781]; FYTTD1 (BioGRID) [PMID 33961781]; GLE1 (BioGRID) [PMID 33961781]; GLYR1 (BioGRID) [PMID 33961781]; GNL2 (BioGRID) [PMID 33961781]; GTPBP4 (BioGRID) [PMID 33961781]; GZF1 (BioGRID) [PMID 33961781]; H1-6 (BioGRID) [PMID 33961781]; HOOK1 (IntAct/BioGRID) [PMID 32296183]; HOOK2 (IntAct/BioGRID) [PMID 21516116, 32296183]; HP1BP3 (BioGRID) [PMID 33961781]; IMP4 (BioGRID) [PMID 33961781]; ISG20L2 (BioGRID) [PMID 33961781]; KNOP1 (BioGRID) [PMID 33961781]; KRI1 (BioGRID) [PMID 33961781]; LARP1B (BioGRID) [PMID 33961781]; LARP7 (BioGRID) [PMID 33961781]; MAK16 (BioGRID) [PMID 33961781]; MOV10 (BioGRID) [PMID 33961781].
ZBTB47 interacts with MPHOSPH10 (BioGRID) [PMID 33961781]; MRPL47 (BioGRID) [PMID 33961781]; MRPL51 (BioGRID) [PMID 33961781]; MRPS2 (BioGRID) [PMID 33961781]; MRPS23 (BioGRID) [PMID 33961781]; MRPS26 (BioGRID) [PMID 33961781]; MRPS5 (BioGRID) [PMID 33961781]; MRPS7 (BioGRID) [PMID 33961781]; MTERF3 (BioGRID) [PMID 33961781]; MTUS2 (IntAct/BioGRID) [PMID 32296183]; NCKIPSD (IntAct/BioGRID) [PMID 32296183]; NGRN (BioGRID) [PMID 33961781]; NIP7 (BioGRID) [PMID 33961781]; NKRF (BioGRID) [PMID 33961781]; NMNAT1 (BioGRID) [PMID 33961781]; NOL8 (BioGRID) [PMID 33961781]; NOP9 (BioGRID) [PMID 33961781]; NSA2 (BioGRID) [PMID 33961781]; NSD2 (BioGRID) [PMID 33961781]; NVL (BioGRID) [PMID 33961781]; PAK1IP1 (BioGRID) [PMID 33961781]; PNMA3 (IntAct/BioGRID) [PMID 32296183]; POP1 (BioGRID) [PMID 33961781]; POU5F1 (BioGRID) [PMID 26687479]; PPAN (BioGRID) [PMID 33961781].
ZBTB47 interacts with PRDM15 (BioGRID) [PMID 33961781]; PTCD1 (BioGRID) [PMID 33961781]; PUM3 (BioGRID) [PMID 33961781]; RBM19 (BioGRID) [PMID 33961781]; RBM28 (BioGRID) [PMID 33961781]; RBM34 (BioGRID) [PMID 33961781]; REPIN1 (BioGRID) [PMID 33961781]; REXO4 (BioGRID) [PMID 33961781]; RPF2 (BioGRID) [PMID 33961781]; RPL13 (BioGRID) [PMID 33961781]; RPL18 (BioGRID) [PMID 33961781]; RPL26L1 (BioGRID) [PMID 33961781]; RPL36AL (BioGRID) [PMID 33961781]; RPL3L (BioGRID) [PMID 33961781]; RPL7A (BioGRID) [PMID 33961781]; RPL7L1 (BioGRID) [PMID 33961781]; RPLP0 (BioGRID) [PMID 33961781]; RPLP2 (BioGRID) [PMID 33961781]; RPS13 (BioGRID) [PMID 33961781]; RPS15 (BioGRID) [PMID 33961781]; RPS8 (BioGRID) [PMID 33961781]; RRP8 (BioGRID) [PMID 33961781]; RRS1 (BioGRID) [PMID 33961781]; RSL1D1 (BioGRID) [PMID 33961781]; SF3B2 (BioGRID) [PMID 33961781].
ZBTB47 interacts with SPTY2D1 (BioGRID) [PMID 33961781]; SRP68 (BioGRID) [PMID 33961781]; SRSF12 (BioGRID) [PMID 33961781]; SRSF8 (BioGRID) [PMID 33961781]; STAU1 (BioGRID) [PMID 33961781]; SURF6 (BioGRID) [PMID 33961781]; TAF1B (BioGRID) [PMID 33961781]; TENT4B (BioGRID) [PMID 33961781]; TLE5 (IntAct/BioGRID) [PMID 32296183]; TOE1 (BioGRID) [PMID 33961781]; TTF1 (BioGRID) [PMID 33961781]; TUT7 (BioGRID) [PMID 33961781]; UPF1 (BioGRID) [PMID 33961781]; ZBTB11 (BioGRID) [PMID 33961781]; ZBTB24 (BioGRID) [PMID 33961781]; ZBTB48 (BioGRID) [PMID 33961781]; ZC3HAV1 (BioGRID) [PMID 33961781]; ZCCHC7 (BioGRID) [PMID 33961781]; ZCCHC9 (BioGRID) [PMID 33961781]; ZFP62 (BioGRID) [PMID 33961781]; ZNF121 (BioGRID) [PMID 33961781]; ZNF16 (IntAct/BioGRID) [PMID 32296183]; ZNF184 (BioGRID) [PMID 33961781]; ZNF189 (BioGRID) [PMID 33961781]; ZNF22 (BioGRID) [PMID 33961781].
ZBTB47 interacts with ZNF317 (BioGRID) [PMID 33961781]; ZNF394 (IntAct/BioGRID) [PMID 32296183]; ZNF445 (BioGRID) [PMID 33961781]; ZNF48 (BioGRID) [PMID 33961781]; ZNF512 (BioGRID) [PMID 33961781]; ZNF574 (BioGRID) [PMID 33961781]; ZNF616 (BioGRID) [PMID 33961781]; ZNF624 (BioGRID) [PMID 33961781]; ZNF629 (BioGRID) [PMID 33961781]; ZNF646 (BioGRID) [PMID 33961781]; ZNF668 (BioGRID) [PMID 33961781]; ZNF689 (BioGRID) [PMID 33961781]; ZNF70 (BioGRID) [PMID 33961781]; ZNF770 (BioGRID) [PMID 33961781]; ZNF777 (BioGRID) [PMID 33961781]; ZRANB1 (IntAct/BioGRID) [PMID 32296183]; ZSCAN25 (BioGRID) [PMID 33961781].